# regulation of pH

Organism: Nakaseomyces glabratus CBS 138
Source: Gene Ontology annotations
Aspect: biological process
Evidence codes: IEA electronic annotation

Any process involved in the maintenance of an internal equilibrium of hydrogen ions, thereby modulating the internal pH, within an organism or cell.

Genes annotated directly (1):
- CAGL0G07337g: acts upstream of or within, IEA

Further genes annotated to more specific terms (2):
VPH2 PMA1

Identifier: GO:0006885
Synonyms: hydrogen ion homeostasis
Parent terms: is a monoatomic cation homeostasis; is a biological regulation
Child terms with annotated genes: regulation of intracellular pH (2)
